Organism: Xenopus tropicalis
Source: Alliance of Genome Resources disease annotations
Evidence codes: IEA electronic annotation

Associated genes (5):
- cdkn1a (cyclin-dependent kinase inhibitor 1A): marker via orthology, IEA based on CDKN1A (Hsa)
- lhcgr (luteinizing hormone/choriogonadotropin receptor): marker via orthology, IEA based on LHCGR (Hsa)
- sgk1 (serum/glucocorticoid regulated kinase 1): marker via orthology, IEA based on SGK1 (Hsa)
- tp53 (tumor protein p53): marker via orthology, IEA based on TP53 (Hsa)
- xpc (xeroderma pigmentosum, complementation group C): implicated via orthology, IEA based on XPC (Hsa)

Further genes annotated to more specific terms (3):
- brca2 (BRCA2, DNA repair associated)
- bsg (basigin (Ok blood group))
- pole (polymerase (DNA directed), epsilon, catalytic subunit)

Disease: serous cystadenocarcinoma
A cystadenocarcinoma that derives from epithelial cells originating in glandular tissue forming serous lesions.
Identifier: DOID:3114
Synonyms: serous adenocarcinoma; serous carcinoma; serous cystadenocarcinomas; serous papillary cystadenocarcinoma ovary
Parent terms: is a cystadenocarcinoma
Child terms with annotated genes: ovary serous adenocarcinoma (2); endometrial serous adenocarcinoma (2)
